ALDH9A1 (Homo sapiens): relations recorded in MSigDB transcription factor motif sets

ALDH9A1 has its expression controlled by FOXA1; FOXF2; FOXJ1.